DESFLURANE
Homo sapiens, Probes & Drugs

Targets (31):
- ATP5F1D (ATP synthase F1 subunit delta): other
- MT-ND1 (mitochondrially encoded NADH dehydrogenase 1): inhibitor
- ATP2A1 (ATPase sarcoplasmic/endoplasmic reticulum Ca2+ transporting 1): inhibitor
- GABRA2 (gamma-aminobutyric acid type A receptor subunit alpha2): positive allosteric modulator; drug target
- GABRA4 (gamma-aminobutyric acid type A receptor subunit alpha4): positive allosteric modulator; drug target
- ATP2A2 (ATPase sarcoplasmic/endoplasmic reticulum Ca2+ transporting 2): inhibitor
- GABRD (gamma-aminobutyric acid type A receptor subunit delta): positive allosteric modulator; drug target
- GLRA1 (glycine receptor alpha 1): positive modulator; drug target
- GABRB3 (gamma-aminobutyric acid type A receptor subunit beta3): positive allosteric modulator; drug target
- GABRA3 (gamma-aminobutyric acid type A receptor subunit alpha3): positive allosteric modulator; drug target
- GRIA1 (glutamate ionotropic receptor AMPA type subunit 1): antagonist
- GABRP (gamma-aminobutyric acid type A receptor subunit pi): positive allosteric modulator; drug target
- GABRA1 (gamma-aminobutyric acid type A receptor subunit alpha1): positive allosteric modulator; drug target
- ATP2B1 (ATPase plasma membrane Ca2+ transporting 1): inhibitor
- GABRA6 (gamma-aminobutyric acid type A receptor subunit alpha6): positive allosteric modulator; drug target
- KCNK10 (potassium two pore domain channel subfamily K member 10): opener; drug target
- GABRQ (gamma-aminobutyric acid type A receptor subunit theta): positive allosteric modulator; drug target
- ATP2C2 (ATPase secretory pathway Ca2+ transporting 2): inhibitor
- GABRG1 (gamma-aminobutyric acid type A receptor subunit gamma1): positive allosteric modulator; drug target
- KCNA1 (potassium voltage-gated channel subfamily A member 1): inducer
- ATP2B3 (ATPase plasma membrane Ca2+ transporting 3): inhibitor
- GABRE (gamma-aminobutyric acid type A receptor subunit epsilon): positive allosteric modulator; drug target
- GABRA5 (gamma-aminobutyric acid type A receptor subunit alpha5): positive allosteric modulator; drug target
- ATP2C1 (ATPase secretory pathway Ca2+ transporting 1): inhibitor
- GABRB1 (gamma-aminobutyric acid type A receptor subunit beta1): positive allosteric modulator; drug target
- ATP2B2 (ATPase plasma membrane Ca2+ transporting 2): inhibitor
- GABRB2 (gamma-aminobutyric acid type A receptor subunit beta2): positive allosteric modulator; drug target
- ATP2B4 (ATPase plasma membrane Ca2+ transporting 4): inhibitor
- GLRB (glycine receptor beta): positive modulator; drug target
- GABRG2 (gamma-aminobutyric acid type A receptor subunit gamma2): positive allosteric modulator; drug target
- GABRG3 (gamma-aminobutyric acid type A receptor subunit gamma3): positive allosteric modulator; drug target
